Compound: menadione
Species: Homo sapiens
Database: DSigDB
Evidence: ChEMBL activity

Targets (11):
- ALDH1A1 (aldehyde dehydrogenase 1 family member A1): Potency 14125.4 nM
- BLM (BLM RecQ like helicase): Potency 17782.8 nM
- CYP1A2 (cytochrome P450 family 1 subfamily A member 2): AC50 158.49 nM
- CYP2C19 (cytochrome P450 family 2 subfamily C member 19): AC50 2511.89 nM; Potency 2511.9 nM
- CYP2D6 (cytochrome P450 family 2 subfamily D member 6 (gene/pseudogene)): Potency 7943.3 nM; AC50 7943.28 nM
- EHMT2 (euchromatic histone lysine methyltransferase 2): Potency 8912.5 nM; Potency 39810.7 nM; Potency 7943.3 nM
- HBB (hemoglobin subunit beta): Potency 12589.3 nM
- MAOA (monoamine oxidase A)
- MAOB (monoamine oxidase B)
- MAPT (microtubule associated protein tau): Potency 15848.9 nM; Potency 7079.5 nM; Potency 5011.9 nM
- TP53 (tumor protein p53): Potency 25118.9 nM; Potency 10000.0 nM
